# positive regulation of cell-cell adhesion

Organism: Sus scrofa
Source: Gene Ontology annotations
Aspect: biological process
Evidence codes: IBA biological aspect of ancestor; IEA electronic annotation; ISS sequence or structural similarity

Any process that activates or increases the rate or extent of cell adhesion to another cell.

Genes annotated directly (2):
- CD47 (CD47 molecule): involved in, IEA; IBA
- RNASE10 (ribonuclease A family member 10 (inactive)): involved in, ISS

Genes annotated directly: involved in, IEA (7):
- FSTL3 (follistatin like 3)
- FUT7 (fucosyltransferase 7)
- MAGI1 (membrane associated guanylate kinase, WW and PDZ domain containing 1)
- MEGF10 (multiple EGF like domains 10)
- NODAL (nodal growth differentiation factor)
- PKP1 (plakophilin 1)
- PKP3 (plakophilin 3)

Further genes annotated to more specific terms (156):
A0A8W4FCP5, ABL1, AGER, AIF1, ALOX5, AMBRA1, ANXA1, AP3B1, B2M, BMP7, BRD2, CARD11, CAV1, CBFB, CCDC88B, CCR2, CD1D, CD24, CD27, CD274, CD276, CD28, CD3E, CD40LG, CD44,
CD5, CD6, CD80, CD81, CHST2, CTNNB1, CYRIB, DENND6A, DOCK8, DPP4, DUSP10, EFNB2, EMILIN2, EP300, EPHA4, ETS1, F11R, FBXO38, FCHO1, FGA, FGG, FLOT2, FOXO3, FOXP3, FUT4,
GATA3, GCNT1, GLI3, HAS2, HAVCR2, HHLA2, HLA-DOB, HSPD1, HSPH1, ICOS, ICOSLG, IGF2, IGFBP2, IHH, IL12A, IL12B, IL15, IL18, IL1A, IL1B, IL21, IL23A, IL2RA, IL4, IL4I1,
IL6, IL6ST, IRAK1, ITGB2, JAK1, JAK2, KAT5, KLHL22, KLHL25, LCK, LEP, LOC100152566, LOC100736623, LOC100739707, LOC102161654, LOC110255300, LOC110258578, MALT1, MDK, MMRN1, NCK1, NFAT5, NFKBIZ, NKAP, P15980,
P15981, P15983, PCK1, PDPN, PIEZO1, PLAUR, PLPP3, PODXL, PRKAA1, PRKCQ, PTPN22, PTPN23, PTPRC, PTPRU, PYCARD, RAG1, RARA, RASAL3, RASGRP1, RELA, RHOA, RHOH, RUNX3, SART1, SELE,
SELP, SHH, SKAP1, SLA-DMB, SLA-DQB1, SLAMF1, SMAD7, SOX12, SOX4, STAT5A, STAT5B, TFRC, TGFB1, TMIGD2, TNF, TNFRSF13C, TNFSF11, TNFSF9, TRAF6, TYK2, VAV1, VCAM1, VNN1, XBP1, XCL1,
ZBTB1, ZBTB16, ZBTB7B, ZMIZ1, ZP3, ZP4

Identifier: GO:0022409
Synonyms: up regulation of cell-cell adhesion; up-regulation of cell-cell adhesion; upregulation of cell-cell adhesion
Parent terms: is a regulation of cell-cell adhesion; is a positive regulation of cell adhesion
Regulates: positively regulates cell-cell adhesion
Child terms with annotated genes: positive regulation of cell-cell adhesion mediated by integrin (4); positive regulation of homotypic cell-cell adhesion (9); positive regulation of heterotypic cell-cell adhesion (9); positive regulation of leukocyte cell-cell adhesion (140); positive regulation of homophilic cell adhesion (1); positive regulation of cell-cell adhesion mediated by cadherin (3)
